Organism: Rattus norvegicus
Source: Gene Ontology annotations
Aspect: biological process
Evidence codes: IEA electronic annotation; ISO sequence orthology

Genes annotated directly (2):
- Hes1 (hes family bHLH transcription factor 1): involved in, IEA; ISO
- Pdgfb (platelet derived growth factor subunit B): acts upstream of or within, ISO

GO term: positive regulation of mitotic cell cycle, embryonic
Any process that activates or increases the frequency, rate or extent of progression through the embryonic mitotic cell cycle.
Identifier: GO:0045977
Synonyms: positive regulation of embryonic mitotic cell cycle; positive regulation of embryonic mitotic cell cycle progression; positive regulation of progression through embryonic mitotic cell cycle; up regulation of mitotic cell cycle, embryonic; up-regulation of mitotic cell cycle, embryonic; upregulation of mitotic cell cycle, embryonic
Parent terms: is a regulation of mitotic cell cycle, embryonic; is a positive regulation of mitotic cell cycle
Regulates: positively regulates mitotic cell cycle, embryonic
